response to cAMP (GO:0051591)
Mus musculus, miEAA, GO Annotations indirect mature

microRNAs (51):
- mmu-miR-335-3p
- mmu-miR-466f-3p
- mmu-let-7b-5p
- mmu-miR-103-3p
- mmu-miR-2183
- mmu-miR-1950
- mmu-miR-425-5p
- mmu-miR-466m-3p
- mmu-miR-511-5p
- mmu-miR-3095-5p
- mmu-miR-362-3p
- mmu-miR-541-5p
- mmu-miR-344g-5p
- mmu-miR-669f-3p
- mmu-miR-26a-5p
- mmu-miR-1958
- mmu-miR-122-5p
- mmu-miR-467f
- mmu-miR-340-5p
- mmu-miR-5116
- mmu-miR-7013-3p
- mmu-miR-466l-3p
- mmu-miR-296-3p
- mmu-miR-466i-3p
- mmu-miR-466o-3p
- mmu-miR-381-3p
- mmu-miR-703
- mmu-miR-208a-5p
- mmu-miR-323-3p
- mmu-miR-145a-5p
- mmu-miR-329-3p
- mmu-miR-3618-3p
- mmu-miR-669c-3p
- mmu-miR-15a-5p
- mmu-miR-199a-5p
- mmu-miR-345-3p
- mmu-miR-484
- mmu-miR-539-3p
- mmu-miR-5098
- mmu-miR-337-3p
- mmu-miR-149-5p
- mmu-miR-873a-5p
- mmu-miR-412-3p
- mmu-miR-463-3p
- mmu-miR-297a-5p
- mmu-miR-466q
- mmu-miR-9-5p
- mmu-miR-3074-5p
- mmu-miR-1983
- mmu-miR-301b-3p
- mmu-miR-224-5p
